Organism: Homo sapiens
Source: ChEA3 tissue library, brain
Content: genes co-expressed with the factor in samples of this tissue

Co-expressed genes (300):
TAB3P1, RAB28P3, RP11-554D14.3, SLC22A12, CTA-298G8.2, MRPL48P1, JPT1, RP11-24M17.5, POU5F1P4, IGDCC3, RP11-621K7.1, RP11-367O10.1, MARCKSL1, MEX3A, SMARCA4, DPYSL5, KHDRBS1, IRX3, FAM110A, POU3F2, SRP68P2, DAZL, RP11-36C20.1, AC133141.1, RPS20,
RPL11, NOP53, CTB-63M22.1, RPS12P5, CD24, AC073264.6, AC079834.1, TSPAN18, H3-3A, KRT8P20, RPL13, RPS12, RPL7A, TOMM6, IGF2BP1, RP11-438O11.1, EIF3F, ENTR1P1, PSPC1, SMARCD1, RP11-274M17.1, ZNF219, RP11-452G18.2, AC010970.2, AC006386.1,
AC012005.1, MRPL11, RPS13, RCOR2, RP11-864N7.2, CHD4, RPL24, RPL18, RP11-62C3.8, GCNT1P2, RPS21, TCF3, AGBL5, VAV2, RP11-475D10.5, MSI1, RPS17, CTD-2248H3.1, CTD-2335O3.2, PABPN1, RPS18, RPL12, RPL37, RBM3, NXN,
OR8K1, DNM1P24, RPS28, OR6C73P, RPL10, AC023274.6, RP11-93O14.1, DEFB133, RPS2, TRBV24OR9-2, RP11-302I18.1, EEF1A1P40, ZNF90, RP11-314A20.1, RP3-476K8.4, RP3-382I10.3, RP11-170L3.2, FGFBP3, RP11-11A9.1, OR4A11P, RP11-234P3.2, RP11-393K12.4, RP11-395I6.1, RP6-14C6.3, RPL23,
RP11-374I15.1, YBX1, OSBPL9P5, RP11-59D5__B.3, EHMT1, RP11-121C1.1, DEFA9P, ODC1, RP11-149P14.1, RANP9, RP11-480G7.3, RP1-138A5.2, CYP2A7P1, PCBP2, PRYP4, OR51A9P, SDHCP1, AP000925.2, OR10U1P, RP11-410C4.2, RP4-666O22.3, RP11-432M8.16, MTND4P28, MTND5P34, FCF1P9,
OR52Y1P, RP11-7G12.2, LRRC75A, RP11-449D8.3, TRBV25OR9-2, RP11-575M4.1, GATC, SSX19P, UGT2B24P, RP1-269O5.3, RP11-424E7.5, KRTAP13-3, CYP4A44P, HNRNPDP2, CTC-788C1.2, OR56A7P, AC062016.2, RP11-191A15.1, FECHP1, OR5AQ1P, RP11-1113L8.7, NCOR1P3, RP11-88L20.1, GKN3P, LA16C-2F2.5,
OR51H2P, RP11-395N6.4, FTH1P9, MED15P4, RP11-535E8.2, AC006022.4, FTLP18, OR51F1, CYP46A4P, RP11-338I24.1, MTND4LP21, RP11-478L17.1, AC006328.9, TRBV22OR9-2, RP1-232L22__A.1, TRGV11, IGFL1P2, OR5AL2P, CHEK2P5, OR5BQ1P, RP11-52M17.1, RP11-160C18.4, RP11-15J23.1, SLC25A47P1, IGLV7-35,
OR7L1P, RPL31P13, IGHVIII-25-1, OR5G3, POLR3KP1, DUX4L8, IL6RP1, CYP4A43P, DUSP21, RPL36P1, OR10P1, TRAJ56, AC011233.2, RP11-499P1.1, MTND1P12, KRT19P4, RP11-72I2.1, LL22NC03-23C6.12, CXorf51A, RP11-356O22.4, RP1-107N3.2, AC007967.4, RP11-73B8.3, DEFB4B, MAGEA13P,
AC004866.3, RPL23AP76, PPP1R26P5, OR5A2, OR4K13, RP11-500M10.1, OR8U3, OR4P4, RPL30P6, RP11-138A23.1, RP4-552O12.1, LL22NC03-30E12.13, GRAMD4P1, SLC2AXP1, OR10J7P, TRBV7-7, RP5-859I17.2, KRTAP15-1, OR4A19P, AC107983.4, RP11-63N3.2, CSTP2, RP11-435I3.1, RP11-541H12.1, KRTAP13-5P,
KRTAP19-2, AC007274.2, OR9K2, AC092601.1, NPAP1P7, RP11-344N17.13, AARS1P1, RP11-228O6.2, DEFB110, RP11-20B24.3, KRTAP12-4, RAB9AP5, AC073465.2, OR11K2P, OR4B2P, AC004062.2, RP11-182J1.11, AP000244.11, NDUFB1P1, RP11-419N10.6, MRPS35P2, RP11-324E6.4, DTX4, RP11-366M4.18, AC226150.3,
RP11-1325J9.1, OR4R2P, CTD-2206N4.1, OR8L1P, RP4-775C13.3, KRTAP19-11P, CTD-2151L9.2, TRAJ53, OR5L1, IGHVII-22-1, RP11-23B5.2, RP5-837O21.8, OR7G2, RP11-630H24.3, TRAJ45, TRAV31, RP11-140C18.2, XXBAC-BPG16N22.5, OR6C1, MTCYBP9, RP11-432M8.20, SNRPGP19, TRAJ9, OR6C72P, TRBV6-3,
SLC25A1P2, OR6K4P, DNM1P48, RP11-22K10.1, RPS17P17, IGHV3-29, SOX1, NIP7P1, RP11-73B2.3, IGHV3OR16-6, AC151960.1, NUP210P2, TRAJ51, OR4C46, RP11-167P23.2, SNRPGP20, TRAJ50, FAM166AP2, COTL1P2, RP11-43A1.1, MREGP1, AC136352.1, RP11-213L8.1, AC006499.3, AC010492.4

Transcription factor: ZNF71 (zinc finger protein 71)
